Disease: Asthma and Nasal Polyps
Species: Homo sapiens
Database: Rat Genome Database disease ontology annotations
Identifier: DOID:9006961
Parent terms: is a asthma; is a Nasal Polyps
Evidence codes: IAGP association of genotype and phenotype

Genes annotated directly (1):
- HLA-DRA (major histocompatibility complex, class II, DR alpha): susceptibility, IAGP PMID:22391069
